meiotic spindle
Canis lupus familiaris, Gene Ontology annotations

A spindle that forms as part of meiosis. Several proteins, such as budding yeast Spo21p, fission yeast Spo2 and Spo13, and C. elegans mei-1, localize specifically to the meiotic spindle and are absent from the mitotic spindle.

Identifier: GO:0072687
Parent terms: is a spindle
Child terms with annotated genes: meiotic spindle pole (2); meiotic spindle midzone (1)
Aspect: cellular component
Evidence codes: IBA biological aspect of ancestor; IEA electronic annotation

Genes annotated directly (2):
- GSK3B (glycogen synthase kinase 3 beta): is active in, IEA
- SHCBP1L (SHC binding and spindle associated 1 like): is active in, IBA | located in, IEA

Genes annotated directly: located in, IEA (6):
- ASPM (assembly factor for spindle microtubules)
- CNTRL (centriolin)
- FBXO5 (F-box protein 5)
- HSPA2 (heat shock protein family A (Hsp70) member 2)
- MAPK15 (mitogen-activated protein kinase 15)
- SEPTIN1 (septin 1)

Further genes annotated to more specific terms (2):
- INCENP (inner centromere protein)
- KASH5 (KASH domain containing 5)
